microRNA set: GO0050900 leukocyte migration
Species: Mus musculus
Database: miEAA, miRWalk GO mature

microRNAs (14):
- mmu-miR-297a-5p
- mmu-miR-7b-5p
- mmu-miR-199a-5p
- mmu-mir-483
- mmu-miR-301b-3p
- mmu-miR-19b-3p
- mmu-miR-124-3p
- mmu-miR-298-5p
- mmu-miR-9-5p
- mmu-miR-340-5p
- mmu-miR-148a-3p
- mmu-miR-122-5p
- mmu-miR-351-5p
- mmu-miR-125b-5p
